# Golgi trans cisterna membrane

Organism: Rattus norvegicus
Source: Gene Ontology annotations
Aspect: cellular component
Evidence codes: IEA electronic annotation; ISO sequence orthology

The lipid bilayer surrounding any of the thin, flattened compartments that form the trans portion of the Golgi complex.

Genes annotated directly (2):
- Sgms1 (sphingomyelin synthase 1): is active in, ISO
- St3gal1 (ST3 beta-galactoside alpha-2,3-sialyltransferase 1): located in, IEA; ISO

Identifier: GO:1990676
Synonyms: trans-Golgi cisterna membrane
Parent terms: is a Golgi cisterna membrane; part of Golgi trans cisterna
